nuclear import signal receptor activity
Saccharomyces cerevisiae S288C, Gene Ontology annotations

Combining with a nuclear import signal (NIS) on a cargo to be transported, to mediate transport of the cargo through the nuclear pore, from the cytoplasm to the nuclear lumen. The cargo can be either a RNA or a protein.

Identifier: GO:0061608
Parent terms: is a nucleocytoplasmic carrier activity
Aspect: molecular function
Evidence codes: IBA biological aspect of ancestor; IDA direct assay; IEA electronic annotation; IMP mutant phenotype; IPI physical interaction; ISS sequence or structural similarity; NAS non-traceable author statement

Genes annotated directly (10):
- PSE1 (importin PSE1): enables, IMP PMID:11274141; IPI with YAP1 (has input YAP1) PMID:11274141; IBA
- KAP114 (karyopherin KAP114): enables, IMP PMID:10385521; IPI with SPT15 (has input SPT15) PMID:10385521; IBA
- KAP122 (Kap122p): enables, IMP PMID:10525531; IPI with TOA2 (has input TOA2) PMID:10525531; IBA
- SRP1 (karyopherin alpha): enables, IMP PMID:14648200; IDA PMID:7622450; IEA; IBA
- CRM1 (exportin CRM1): enables, IMP PMID:9323132; IDA PMID:9857197
- KAP120 (karyopherin KAP120): enables, IDA PMID:20219973; IMP PMID:20219973; IBA
- KAP95 (karyopherin beta): enables, IMP PMID:14648200; IDA PMID:7622450; IBA
- NMD5 (Nmd5p): enables, IMP PMID:9755161; IDA PMID:9852143; IBA
- SXM1 (Sxm1p): enables, IMP PMID:9412461; IPI with NSP1 (has input NSP1) PMID:9412461; IBA; ISS PMID:9412461
- KAP123 (karyopherin KAP123): enables, IPI with RPS1A (has input RPS1A) PMID:9182759; IDA (has input RPL25) PMID:9321403; IMP (has input RPL25) PMID:9321403; IBA

Genes annotated directly: enables, IBA (4):
NTF2 OPI10 KAP104 MTR10

Complexes and other annotated entities (1):
- Importin complex, KAP60-KAP95: enables, NAS PMID:7622450
